Maple syrup urine disease
Homo sapiens, Enrichr library Rare Diseases AutoRIF Gene Lists

Set type: genes associated with a disease
Resource: https://amp.pharm.mssm.edu/geneshot/

Genes (115):
ACADM ADIPOQ AFM AGA AIDA AIP ALB ANKAR APP ARC BAX BCAT1 BCAT2 BCKDHA BCKDHB BCKDK BCL11A BCL2 BCL2L1 BDNF C2 C3 C5 C6 CA2
CASP3 CASP8 CBS CD109 CD46 CHAD CIT COMT CPT2 CRPPA CTNS DBT DLD EIF2AK4 ELP1 FAP G6PD GAL GAN GFAP GPI HBE1 HEXB HP IDS
IL10 IL6 INA INS LARS1 LAT LIF MADD MAK MBP MCC MGA MICA MIF MKRN3 MMAA MMUT MTHFR MTOR NAGS NAPB NGF NIPSNAP1 OTC PAH
PALM PASK PCCB PDC PDHA1 PIGA PIP POLL PPM1K PREP PRKN PRODH PRODH2 PTS REN RHO RHOA RIOX2 S100A10 S100B SCAI SLC19A2 SLC19A3 SNAP25 SOD1
SOD2 SOX6 SP1 SP6 SPR SRM STAR TAT TERT TG TNF TTPA TYR UBC VIP
